Organism: Homo sapiens
Source: Enrichr library Azimuth 2023
Set type: marker genes of a cell type
Resource: https://azimuth.hubmapconsortium.org/

Genes (9):
- PITX1 (paired like homeodomain 1)
- ELF3 (E74 like ETS transcription factor 3)
- KRT5 (keratin 5)
- AQP3 (aquaporin 3 (Gill blood group))
- DSP (desmoplakin)
- RAB11FIP1 (RAB11 family interacting protein 1)
- S100A6 (S100 calcium binding protein A6)
- KRT13 (keratin 13)
- ANXA1 (annexin A1)

Set: Fetal Development-L1-Squamous Epithelial Cells
